# increased vegetative cell population growth during nutrient starvation

Organism: Schizosaccharomyces pombe
Source: PomBase single-locus phenotype annotations

A cell growth phenotype in which vegetative cell population growth is increased relative to normal under conditions of starvation for one or more nutrients.

Genes whose perturbation gives this phenotype (1):
- iss10 (protein Iss10): pir1-SD (amino_acid_mutation, Not assayed or wild type, cell growth assay) PMID:33574613

Further genes annotated to more specific terms (3):
arp2 end4 myo1

Identifier: FYPO:0007685
Synonyms: increased vegetative cell population growth during nutrient depletion; increased vegetative cell population growth during nutrient deprivation; increased vegetative cell population growth during nutrient limitation; increased vegetative cell population growth in response to nutrient starvation
Parent terms: is a increased vegetative cell population growth
Child terms with annotated genes: increased vegetative cell population growth during phosphate starvation (3)
